Organism: Homo sapiens
Source: miEAA, GO Annotations indirect mature

microRNAs (662):
hsa-miR-6749-3p, hsa-miR-6796-3p, hsa-miR-4717-5p, hsa-miR-7108-5p, hsa-miR-7110-3p, hsa-miR-208b-3p, hsa-miR-6895-5p, hsa-miR-3688-5p, hsa-miR-6508-3p, hsa-miR-216a-3p, hsa-miR-4269, hsa-miR-4685-5p, hsa-miR-3150b-3p, hsa-miR-4784, hsa-miR-4718, hsa-miR-6818-3p, hsa-miR-6515-5p, hsa-miR-372-5p, hsa-miR-4701-3p, hsa-miR-4999-5p, hsa-miR-361-5p, hsa-miR-6504-3p, hsa-miR-6827-5p, hsa-miR-6857-3p, hsa-miR-644a,
hsa-miR-6511a-5p, hsa-miR-575, hsa-miR-451b, hsa-miR-3126-5p, hsa-miR-675-5p, hsa-miR-670-3p, hsa-miR-3185, hsa-miR-6867-5p, hsa-miR-4766-3p, hsa-miR-1277-5p, hsa-miR-377-3p, hsa-miR-1270, hsa-miR-137-3p, hsa-miR-9500, hsa-miR-2115-3p, hsa-miR-6783-3p, hsa-miR-6770-5p, hsa-miR-2681-5p, hsa-miR-548c-3p, hsa-miR-26b-5p, hsa-miR-8485, hsa-miR-4701-5p, hsa-miR-4306, hsa-miR-5187-5p, hsa-miR-767-3p,
hsa-miR-3911, hsa-miR-3654, hsa-miR-4453, hsa-miR-6839-3p, hsa-miR-548j-5p, hsa-miR-365a-5p, hsa-miR-4723-5p, hsa-miR-636, hsa-miR-4524a-5p, hsa-miR-892b, hsa-miR-8063, hsa-miR-521, hsa-miR-624-5p, hsa-miR-4270, hsa-miR-892c-5p, hsa-miR-659-3p, hsa-miR-193a-3p, hsa-miR-195-5p, hsa-miR-6828-3p, hsa-miR-6838-5p, hsa-miR-2355-5p, hsa-miR-4667-5p, hsa-miR-6851-5p, hsa-miR-5196-5p, hsa-miR-132-3p,
hsa-miR-493-3p, hsa-miR-3177-5p, hsa-miR-4778-3p, hsa-miR-4694-3p, hsa-miR-1200, hsa-miR-149-5p, hsa-miR-1238-3p, hsa-let-7f-2-3p, hsa-miR-3617-5p, hsa-miR-139-5p, hsa-let-7g-5p, hsa-miR-126-5p, hsa-miR-7155-3p, hsa-miR-22-3p, hsa-miR-103b, hsa-miR-339-5p, hsa-miR-4450, hsa-miR-548bb-5p, hsa-miR-6499-3p, hsa-miR-193b-3p, hsa-miR-1185-2-3p, hsa-miR-6778-5p, hsa-miR-4451, hsa-miR-548o-5p, hsa-miR-27b-3p,
hsa-miR-555, hsa-miR-18b-5p, hsa-miR-548ab, hsa-miR-590-3p, hsa-miR-194-3p, hsa-miR-6501-3p, hsa-miR-5691, hsa-miR-6875-5p, hsa-miR-30a-5p, hsa-miR-376a-3p, hsa-miR-4775, hsa-miR-143-5p, hsa-miR-7155-5p, hsa-miR-4735-3p, hsa-miR-19b-3p, hsa-miR-6832-3p, hsa-miR-4691-5p, hsa-miR-4729, hsa-miR-3202, hsa-miR-384, hsa-miR-6079, hsa-miR-4510, hsa-miR-6763-5p, hsa-miR-2467-5p, hsa-miR-380-5p,
hsa-miR-181b-5p, hsa-miR-4653-3p, hsa-miR-6884-3p, hsa-miR-7515, hsa-miR-6873-5p, hsa-miR-548g-5p, hsa-miR-4684-5p, hsa-miR-4421, hsa-miR-4435, hsa-miR-23b-5p, hsa-miR-516b-3p, hsa-miR-182-3p, hsa-miR-6828-5p, hsa-miR-519d-3p, hsa-miR-216b-5p, hsa-miR-548a-5p, hsa-miR-513c-5p, hsa-miR-4496, hsa-miR-335-5p, hsa-miR-3650, hsa-miR-5699-3p, hsa-miR-181c-5p, hsa-miR-563, hsa-miR-657, hsa-miR-6853-3p,
hsa-miR-5010-5p, hsa-miR-4512, hsa-miR-548ar-5p, hsa-miR-873-3p, hsa-miR-4422, hsa-miR-3200-3p, hsa-miR-4280, hsa-miR-6764-5p, hsa-miR-548p, hsa-miR-1537-5p, hsa-miR-186-5p, hsa-miR-1183, hsa-miR-5703, hsa-miR-619-5p, hsa-miR-3928-5p, hsa-miR-320e, hsa-miR-548f-5p, hsa-miR-122b-5p, hsa-miR-6808-5p, hsa-miR-4316, hsa-miR-6879-3p, hsa-miR-1262, hsa-miR-501-5p, hsa-miR-6832-5p, hsa-miR-6773-3p,
hsa-miR-128-3p, hsa-miR-6751-5p, hsa-miR-330-5p, hsa-miR-1271-3p, hsa-miR-4519, hsa-miR-940, hsa-miR-548y, hsa-miR-513a-5p, hsa-miR-4477a, hsa-miR-4263, hsa-miR-298, hsa-miR-4314, hsa-miR-4769-5p, hsa-miR-4683, hsa-miR-6826-3p, hsa-miR-3975, hsa-miR-148a-3p, hsa-miR-3692-5p, hsa-miR-620, hsa-miR-1261, hsa-miR-218-5p, hsa-miR-215-5p, hsa-miR-4329, hsa-miR-597-5p, hsa-miR-653-5p,
hsa-miR-7856-5p, hsa-miR-4709-3p, hsa-miR-3148, hsa-miR-3123, hsa-miR-6740-5p, hsa-miR-296-3p, hsa-miR-504-3p, hsa-miR-4659b-3p, hsa-miR-4644, hsa-miR-3190-5p, hsa-miR-635, hsa-miR-21-5p, hsa-miR-92a-2-5p, hsa-miR-124-3p, hsa-miR-34b-5p, hsa-miR-3941, hsa-miR-29c-3p, hsa-miR-6842-5p, hsa-miR-650, hsa-miR-6878-5p, hsa-miR-6792-3p, hsa-miR-548ak, hsa-miR-6510-5p, hsa-miR-671-5p, hsa-miR-6889-3p,
hsa-miR-1304-3p, hsa-miR-548b-5p, hsa-miR-3679-3p, hsa-miR-548n, hsa-miR-550a-3-5p, hsa-miR-4324, hsa-miR-6881-5p, hsa-miR-29b-2-5p, hsa-miR-181d-5p, hsa-miR-6847-5p, hsa-miR-583, hsa-miR-5706, hsa-miR-548d-5p, hsa-miR-497-5p, hsa-miR-3665, hsa-miR-3672, hsa-miR-576-5p, hsa-miR-6835-5p, hsa-miR-4466, hsa-miR-1244, hsa-miR-3135b, hsa-miR-5191, hsa-miR-4740-5p, hsa-miR-6776-5p, hsa-miR-106b-5p,
hsa-miR-377-5p, hsa-miR-140-3p, hsa-miR-1321, hsa-miR-3127-3p, hsa-miR-4789-3p, hsa-miR-6733-5p, hsa-miR-4670-3p, hsa-miR-6809-5p, hsa-miR-6835-3p, hsa-miR-135a-3p, hsa-miR-3136-3p, hsa-miR-544b, hsa-miR-6130, hsa-miR-564, hsa-miR-6507-5p, hsa-miR-3155a, hsa-miR-196a-3p, hsa-miR-588, hsa-miR-4745-5p, hsa-miR-424-5p, hsa-miR-4645-3p, hsa-miR-138-1-3p, hsa-miR-6752-5p, hsa-miR-548i, hsa-miR-449c-5p,
hsa-miR-4695-5p, hsa-miR-4432, hsa-miR-637, hsa-miR-514a-5p, hsa-miR-5190, hsa-miR-6728-3p, hsa-miR-3188, hsa-miR-3978, hsa-miR-93-5p, hsa-miR-6731-5p, hsa-miR-6876-5p, hsa-miR-567, hsa-miR-122-5p, hsa-miR-4330, hsa-miR-4772-3p, hsa-miR-331-3p, hsa-miR-6071, hsa-miR-320b, hsa-miR-374a-3p, hsa-miR-4284, hsa-miR-449b-5p, hsa-miR-1343-3p, hsa-miR-4726-3p, hsa-miR-4716-3p, hsa-miR-516a-3p,
hsa-miR-130b-3p, hsa-miR-101-3p, hsa-miR-4480, hsa-miR-888-3p, hsa-miR-548w, hsa-miR-3691-3p, hsa-miR-4257, hsa-miR-548aj-5p, hsa-miR-3616-5p, hsa-miR-573, hsa-miR-4476, hsa-miR-592, hsa-miR-4529-5p, hsa-miR-6887-3p, hsa-miR-505-5p, hsa-miR-6890-3p, hsa-miR-5011-5p, hsa-miR-7-5p, hsa-miR-23b-3p, hsa-miR-5698, hsa-miR-503-5p, hsa-miR-6756-3p, hsa-miR-4538, hsa-miR-6128, hsa-miR-6715b-5p,
hsa-miR-3929, hsa-miR-6840-3p, hsa-miR-4755-3p, hsa-miR-7852-3p, hsa-miR-6805-3p, hsa-miR-556-3p, hsa-miR-6738-3p, hsa-miR-4739, hsa-let-7b-5p, hsa-miR-362-3p, hsa-miR-3155b, hsa-miR-571, hsa-miR-511-3p, hsa-miR-5006-5p, hsa-miR-548h-5p, hsa-miR-144-3p, hsa-miR-758-5p, hsa-miR-625-5p, hsa-miR-4738-3p, hsa-miR-4680-3p, hsa-miR-23a-5p, hsa-miR-3689d, hsa-miR-103a-3p, hsa-miR-6739-5p, hsa-miR-299-5p,
hsa-miR-6792-5p, hsa-miR-1193, hsa-miR-544a, hsa-miR-6069, hsa-miR-4271, hsa-miR-6757-5p, hsa-miR-8089, hsa-miR-4524b-3p, hsa-miR-4533, hsa-miR-1233-5p, hsa-miR-891a-3p, hsa-miR-6856-5p, hsa-miR-548au-5p, hsa-miR-877-3p, hsa-miR-1253, hsa-miR-484, hsa-miR-1248, hsa-miR-8055, hsa-miR-6791-3p, hsa-miR-654-3p, hsa-miR-3688-3p, hsa-miR-5693, hsa-miR-550b-2-5p, hsa-miR-608, hsa-miR-6884-5p,
hsa-miR-4524a-3p, hsa-miR-499b-3p, hsa-miR-1243, hsa-miR-4472, hsa-miR-6777-3p, hsa-miR-764, hsa-miR-191-5p, hsa-miR-6858-3p, hsa-miR-4659a-3p, hsa-miR-6506-5p, hsa-miR-2682-5p, hsa-miR-548ay-5p, hsa-miR-494-3p, hsa-miR-4731-5p, hsa-miR-2467-3p, hsa-miR-1229-5p, hsa-miR-548ad-5p, hsa-miR-605-5p, hsa-miR-155-5p, hsa-miR-6507-3p, hsa-miR-548c-5p, hsa-miR-4724-3p, hsa-miR-3153, hsa-miR-93-3p, hsa-miR-506-5p,
hsa-miR-941, hsa-miR-204-5p, hsa-miR-6825-5p, hsa-miR-485-5p, hsa-miR-1343-5p, hsa-miR-516b-5p, hsa-miR-6774-5p, hsa-miR-365b-5p, hsa-miR-6769a-5p, hsa-miR-20a-5p, hsa-miR-616-5p, hsa-miR-335-3p, hsa-miR-371a-5p, hsa-miR-4668-3p, hsa-miR-6813-3p, hsa-miR-4282, hsa-miR-30b-5p, hsa-miR-3609, hsa-miR-548ae-5p, hsa-miR-520h, hsa-miR-759, hsa-miR-939-5p, hsa-miR-4526, hsa-miR-1915-3p, hsa-miR-2276-3p,
hsa-miR-4666a-5p, hsa-miR-665, hsa-miR-3150a-3p, hsa-miR-6794-5p, hsa-miR-6889-5p, hsa-miR-3674, hsa-miR-17-5p, hsa-miR-106a-5p, hsa-miR-6736-5p, hsa-miR-3133, hsa-miR-4278, hsa-miR-4665-5p, hsa-miR-6756-5p, hsa-miR-6769b-5p, hsa-miR-8057, hsa-miR-100-5p, hsa-miR-3613-3p, hsa-miR-4781-3p, hsa-miR-4439, hsa-miR-4481, hsa-miR-5680, hsa-miR-4433a-3p, hsa-miR-142-3p, hsa-miR-371b-5p, hsa-miR-6855-3p,
hsa-miR-4446-5p, hsa-miR-329-3p, hsa-miR-6868-3p, hsa-miR-3681-3p, hsa-miR-3940-5p, hsa-miR-4478, hsa-miR-6758-5p, hsa-miR-34a-5p, hsa-miR-19a-3p, hsa-miR-6834-5p, hsa-miR-3199, hsa-miR-590-5p, hsa-miR-15b-5p, hsa-miR-668-3p, hsa-miR-641, hsa-miR-4441, hsa-miR-548aq-5p, hsa-miR-204-3p, hsa-miR-1207-3p, hsa-let-7e-5p, hsa-miR-937-3p, hsa-miR-6803-5p, hsa-miR-324-5p, hsa-miR-6133, hsa-miR-1185-1-3p,
hsa-miR-765, hsa-miR-5197-3p, hsa-miR-633, hsa-miR-4513, hsa-miR-208a-3p, hsa-miR-2861, hsa-miR-526b-3p, hsa-miR-6858-5p, hsa-miR-4799-5p, hsa-miR-4294, hsa-miR-6134, hsa-miR-27a-3p, hsa-miR-4692, hsa-miR-9-5p, hsa-miR-1229-3p, hsa-miR-7160-5p, hsa-miR-4747-5p, hsa-miR-548am-5p, hsa-miR-615-3p, hsa-miR-3154, hsa-miR-545-5p, hsa-miR-7162-5p, hsa-miR-320a-3p, hsa-miR-6748-5p, hsa-miR-33a-3p,
hsa-miR-4524b-5p, hsa-miR-3685, hsa-miR-18a-5p, hsa-miR-1231, hsa-miR-197-5p, hsa-miR-499a-3p, hsa-miR-4676-5p, hsa-miR-2110, hsa-miR-4261, hsa-miR-6854-3p, hsa-miR-548ap-5p, hsa-miR-6893-5p, hsa-miR-4756-5p, hsa-miR-4789-5p, hsa-miR-376b-3p, hsa-miR-211-5p, hsa-miR-4430, hsa-miR-532-3p, hsa-miR-147a, hsa-miR-216a-5p, hsa-miR-5681a, hsa-miR-155-3p, hsa-miR-6736-3p, hsa-miR-6083, hsa-miR-1275,
hsa-miR-4654, hsa-miR-4434, hsa-miR-409-3p, hsa-miR-24-3p, hsa-miR-20b-5p, hsa-miR-185-5p, hsa-miR-4696, hsa-miR-651-3p, hsa-miR-129-5p, hsa-miR-141-5p, hsa-miR-548as-5p, hsa-miR-370-5p, hsa-miR-4725-3p, hsa-miR-875-3p, hsa-miR-4514, hsa-miR-7151-5p, hsa-miR-2277-3p, hsa-miR-3622b-5p, hsa-miR-1299, hsa-miR-6732-5p, hsa-miR-6870-5p, hsa-miR-449a, hsa-miR-3194-3p, hsa-miR-4689, hsa-miR-215-3p,
hsa-miR-580-3p, hsa-miR-188-3p, hsa-miR-4790-3p, hsa-miR-3136-5p, hsa-miR-4457, hsa-miR-4685-3p, hsa-miR-8085, hsa-miR-3652, hsa-miR-4782-5p, hsa-miR-500a-5p, hsa-miR-3164, hsa-miR-6728-5p, hsa-miR-5580-3p, hsa-miR-4795-5p, hsa-miR-4503, hsa-miR-4252, hsa-miR-548ah-5p, hsa-miR-5001-3p, hsa-miR-4262, hsa-miR-373-5p, hsa-miR-6895-3p, hsa-miR-6124, hsa-miR-4447, hsa-miR-6829-3p, hsa-miR-1-3p,
hsa-miR-548x-5p, hsa-miR-6805-5p, hsa-miR-6861-5p, hsa-miR-520g-3p, hsa-miR-27b-5p, hsa-miR-7110-5p, hsa-miR-6129, hsa-miR-4700-5p, hsa-miR-4287, hsa-let-7c-5p, hsa-miR-6820-3p, hsa-miR-3918, hsa-miR-30c-5p, hsa-miR-342-3p, hsa-miR-6806-3p, hsa-miR-326, hsa-miR-6778-3p, hsa-miR-593-3p, hsa-miR-6086, hsa-miR-222-3p, hsa-miR-6823-5p, hsa-miR-500b-3p, hsa-miR-6780b-5p, hsa-miR-6837-5p, hsa-miR-4716-5p,
hsa-miR-6795-3p, hsa-miR-3192-5p, hsa-miR-2278, hsa-miR-1827, hsa-miR-190a-3p, hsa-miR-3124-3p, hsa-miR-4286, hsa-miR-297, hsa-miR-6514-5p, hsa-miR-6857-5p, hsa-miR-8060, hsa-miR-664a-3p, hsa-miR-4516, hsa-miR-7111-5p, hsa-miR-1324, hsa-miR-6875-3p, hsa-miR-4474-3p, hsa-miR-4648, hsa-miR-4525, hsa-miR-4511, hsa-miR-6864-3p, hsa-miR-6089, hsa-miR-646, hsa-miR-7106-5p, hsa-miR-346,
hsa-miR-4646-5p, hsa-miR-1910-3p, hsa-miR-603, hsa-miR-92a-3p, hsa-miR-514b-5p, hsa-miR-15a-5p, hsa-miR-6754-5p, hsa-miR-4802-5p, hsa-miR-3660, hsa-miR-26a-5p, hsa-miR-3175, hsa-miR-4651, hsa-miR-6766-5p, hsa-miR-1295b-3p, hsa-miR-3924, hsa-miR-34c-5p, hsa-miR-548b-3p, hsa-miR-212-3p, hsa-miR-8052, hsa-miR-6077, hsa-miR-192-5p, hsa-miR-16-5p, hsa-miR-1237-3p, hsa-miR-3925-5p, hsa-miR-6836-3p,
hsa-miR-760, hsa-miR-559, hsa-miR-181a-5p, hsa-miR-655-5p, hsa-miR-1206, hsa-miR-6760-5p, hsa-miR-3132, hsa-miR-4507, hsa-miR-339-3p, hsa-miR-3612, hsa-miR-6127, hsa-miR-550a-5p

microRNA set: Cul4-RING E3 ubiquitin ligase complex (GO:0080008)
